Gene class: Neurotransmitter biosynthesis
Species: Homo sapiens
Database: Human Protein Atlas

Genes (5):
GAD2, TH, GAD1, SLC5A7, CHAT
